Organism: Homo sapiens
Source: DisGeNET, all sources
Class: Finding

Score 0.1 to 0.3 (7):
GARS1, PDK3, PLOD3, BSCL2, REEP1, SPG11, SLC39A13

Disease: Thenar muscle atrophy
UMLS: C1864715
